GO term: imidazolonepropionase activity
Species: Canis lupus familiaris
Database: Gene Ontology annotations
Description: Catalysis of the reaction: (S)-3-(4-oxo-4,5-dihydro-1H-imidazol-5-yl)propanoic acid + H2O = N-formimidoyl-L-glutamate + H+.
Identifier: GO:0050480
Parent terms: is a hydrolase activity, acting on carbon-nitrogen (but not peptide) bonds, in cyclic amides
Aspect: molecular function
Evidence codes: IBA biological aspect of ancestor; IEA electronic annotation

Genes annotated directly (1):
- AMDHD1 (amidohydrolase domain containing 1): enables, IEA; IBA
